Organism: Homo sapiens
Source: Enrichr library Jensen TISSUES (part 4 of 5)
Set type: genes or proteins expressed in a tissue or cell type
Resource: http://tissues.jensenlab.org/

Genes, continued:
PEX39, PEX5, PEX5L, PEX6, PEX7, PFAS, PFDN1, PFDN2, PFDN4, PFDN5, PFKFB2, PFKFB3, PFKL, PFKM, PFKP, PFN1, PFN2, PFN3, PGAM1, PGAM2, PGAM4, PGAP1, PGAP2, PGAP3, PGAP4,
PGAP6, PGBD1, PGBD2, PGBD3, PGBD4, PGBD5, PGBDF, PGCKA1, PGD, PGF, PGGHG, PGGT1B, PGK1, PGK2, PGLS, PGLYRP2, PGM1, PGM2, PGM3, PGM5, PGP, PGPEP1, PGPEP1L, PGR, PGRMC1,
PGRMC2, PGS1, PHACTR1, PHACTR2, PHACTR3, PHACTR4, PHAF1, PHAX, PHB1, PHB2, PHC1, PHC2, PHC3, PHETA1, PHETA2, PHEX, PHF10, PHF11, PHF12, PHF13, PHF14, PHF19, PHF2, PHF20, PHF20L1,
PHF21A, PHF23, PHF24, PHF3, PHF5A, PHF6, PHF7, PHF8, PHGDH, PHIP, PHKA1, PHKA2, PHKB, PHKG1, PHKG2, PHLDA1, PHLDA2, PHLDA3, PHLDB1, PHLDB3, PHLPP1, PHOSPHO1, PHOSPHO2, PHPT1, PHRF1,
PHTF1, PHTF2, PHYH, PHYHD1, PHYHIP, PHYKPL, PI15, PI16, PI4K2B, PI4KA, PI4KB, PIANP, PIAS1, PIAS2, PIAS3, PIAS4, PIBF1, PICALM, PICK1, PID1, PIDD1, PIERCE1, PIEZO1, PIF1, PIGA,
PIGB, PIGC, PIGF, PIGG, PIGH, PIGK, PIGL, PIGM, PIGN, PIGO, PIGP, PIGQ, PIGR, PIGS, PIGT, PIGU, PIGV, PIGW, PIGX, PIGZ, PIH1D1, PIH1D2, PIK3AP1, PIK3C2A, PIK3C2B,
PIK3C3, PIK3CA, PIK3CB, PIK3CD, PIK3CD-AS1, PIK3IP1, PIK3R1, PIK3R2, PIK3R3, PIK3R4, PIK3R5, PIKFYVE, PILRA, PILRB, PIM1, PIM2, PIM3, PIMREG, PIN1, PIN4, PINK1, PIP, PIP4K2A, PIP4K2B, PIP4K2C,
PIP4P1, PIP4P2, PIP5K1A, PIP5K1B, PIP5K1C, PIP5KL1, PIPOX, PIR, PISD, PITHD1, PITPNA, PITPNB, PITPNC1, PITPNM1, PITPNM2, PITPNM3, PITRM1, PITX2, PITX3, PIWIL1, PIWIL3, PJA1, PJA2, PKD1, PKD1L1,
PKD1L1-AS1, PKD2, PKD2L1, PKD2L2, PKDCC, PKHD1, PKHD1L1, PKIA, PKIB, PKIG, PKM, PKMYT1, PKN1, PKN2, PKN3, PKNOX1, PKNOX2, PKP1, PKP2, PKP4, PLA1A, PLA2G10, PLA2G12A, PLA2G12B, PLA2G15,
PLA2G1B, PLA2G2A, PLA2G2D, PLA2G2E, PLA2G3, PLA2G4A, PLA2G4C, PLA2G4D, PLA2G4F, PLA2G5, PLA2G6, PLA2R1, PLAA, PLAAT1, PLAAT2, PLAAT3, PLAAT4, PLAAT5, PLAC9, PLAG1, PLAGL1, PLAGL2, PLAT, PLAU, PLAUR,
PLB1, PLBD1, PLBD2, PLCB1, PLCB2, PLCB3, PLCB4, PLCD1, PLCD3, PLCD4, PLCE1, PLCG1, PLCG2, PLCH1, PLCH2, PLCL1, PLCL2, PLCXD1, PLCXD2, PLCXD3, PLD1, PLD2, PLD3, PLD4, PLD5,
PLD6, PLEC, PLEK, PLEKHA1, PLEKHA2, PLEKHA3, PLEKHA4, PLEKHA5, PLEKHA6, PLEKHA7, PLEKHB1, PLEKHB2, PLEKHD1, PLEKHF1, PLEKHF2, PLEKHG1, PLEKHG2, PLEKHG3, PLEKHG4, PLEKHG5, PLEKHG6, PLEKHG7, PLEKHH2, PLEKHH3, PLEKHJ1,
PLEKHM2, PLEKHM3, PLEKHO1, PLEKHO2, PLEKHS1, PLG, PLGRKT, PLIN1, PLIN2, PLIN3, PLIN4, PLIN5, PLK1, PLK2, PLK3, PLK4, PLK5, PLLP, PLN, PLOD1, PLOD2, PLOD3, PLP1, PLP2, PLPBP,
PLPP1, PLPP2, PLPP3, PLPP4, PLPP5, PLPP6, PLPP7, PLPPR2, PLPPR3, PLPPR4, PLPPR5, PLRG1, PLS3, PLSCR1, PLSCR3, PLSCR4, PLSCR5, PLTP, PLVAP, PLXDC1, PLXDC2, PLXNA1, PLXNA2, PLXNA3, PLXNA4,
PLXNB1, PLXNB2, PLXNB3, PLXNC1, PLXND1, PM20D2, PMAIP1, PMCH, PMEPA1, PMFBP1, PML, PMM1, PMM2, PMP22, PMPCA, PMPCB, PMS1, PMS2, PMVK, PNCK, PNISR, PNKD, PNKP, PNLIP, PNLIPRP1,
PNLIPRP3, PNMA1, PNMA2, PNMA3, PNMA6A, PNMA8A, PNMA8B, PNMT, PNN, PNO1, PNP, PNPLA1, PNPLA2, PNPLA4, PNPLA5, PNPLA6, PNPLA7, PNPLA8, PNPO, PNPT1, PNRC1, PNRC2, POC1A, POC1B, POC5,
PODN, PODNL1, PODXL, PODXL2, POF1B, POFUT1, POFUT2, POFUT3, POFUT4, POGK, POGLUT1, POGLUT2, POGLUT3, POGZ, POLA1, POLA2, POLB, POLD1, POLD2, POLD3, POLD4, POLDIP3, POLE, POLE2, POLE3,
POLE4, POLG, POLH, POLI, POLK, POLL, POLM, POLQ, POLR1A, POLR1B, POLR1C, POLR1D, POLR1E, POLR1F, POLR1G, POLR2A, POLR2B, POLR2C, POLR2D, POLR2E, POLR2F, POLR2G, POLR2H, POLR2I, POLR2J,
POLR2J3, POLR2L, POLR3A, POLR3B, POLR3C, POLR3D, POLR3E, POLR3F, POLR3GL, POLR3H, POLR3K, POLRMT, POM121, POM121C, POM121L12, POM121L7P, POMGNT1, POMGNT2, POMK, POMP, POMT1, POMT2, POMZP3, PON1, PON2,
PON3, POP4, POP5, POP7, POPDC1, POPDC2, POPDC3, POR, PORCN, POSTN, POT1, POTEB, POTEC, POTEE, POTEF, POTEG, POTEH, POTEI, POTEJ, POU2F1, POU2F3, POU3F4, POU4F3, POU6F1, POU6F2,
PP13004, PP2D1, PPA1, PPA2, PPARA, PPARD, PPARG, PPARGC1A, PPARGC1B, PPAT, PPBP, PPCDC, PPCS, PPDPF, PPDPFL, PPEF1, PPEF2, PPFIA1, PPFIA2, PPFIA3, PPFIA4, PPFIBP1, PPFIBP2, PPHLN1, PPIA,
PPIAL4G, PPIB, PPIC, PPID, PPIE, PPIF, PPIG, PPIH, PPIL1, PPIL2, PPIL3, PPIL4, PPIL6, PPIP5K1, PPIP5K2, PPL, PPM1A, PPM1B, PPM1D, PPM1E, PPM1F, PPM1G, PPM1H, PPM1J, PPM1K,
PPM1L, PPM1M, PPM1N, PPME1, PPOX, PPP1CA, PPP1CB, PPP1CC, PPP1R12A, PPP1R12B, PPP1R12C, PPP1R13B, PPP1R13L, PPP1R14A, PPP1R14B, PPP1R14C, PPP1R14D, PPP1R15A, PPP1R15B, PPP1R16A, PPP1R16B, PPP1R1A, PPP1R1B, PPP1R1C, PPP1R2,
PPP1R21, PPP1R26, PPP1R27, PPP1R35, PPP1R37, PPP1R3A, PPP1R3B, PPP1R3C, PPP1R3D, PPP1R3E, PPP1R3F, PPP1R3G, PPP1R42, PPP1R7, PPP1R8, PPP1R9A, PPP2CA, PPP2CB, PPP2R1A, PPP2R1B, PPP2R2A, PPP2R2B, PPP2R2C, PPP2R2D, PPP2R3A,
PPP2R3B, PPP2R3C, PPP2R5A, PPP2R5B, PPP2R5C, PPP2R5D, PPP2R5E, PPP3CA, PPP3CB, PPP3CC, PPP3R2, PPP4C, PPP4R1, PPP4R1L, PPP4R2, PPP4R3A, PPP4R3B, PPP4R4, PPP5C, PPP6C, PPP6R1, PPP6R2, PPP6R3, PPRC1, PPT1,
PPTC7, PPWD1, PQBP1, PRAC1, PRADC1, PRAF2, PRAG1, PRAM1, PRAME, PRAMEF12, PRAMEF7, PRAMEF8, PRC1, PRCC, PRCD, PRCP, PRDM1, PRDM10, PRDM11, PRDM12, PRDM14, PRDM15, PRDM16, PRDM2, PRDM4,
PRDM5, PRDM6, PRDM8, PRDX1, PRDX2, PRDX3, PRDX4, PRDX5, PRDX6, PREB, PRELID1, PRELID2, PRELID3B, PRELP, PREP, PREPL, PREX1, PREX2, PRG4, PRH1, PRH2, PRICKLE1, PRICKLE2, PRICKLE3, PRICKLE4,
PRIM1, PRIMA1, PRIMPOL, PRKAA1, PRKAA2, PRKAB1, PRKAB2, PRKACA, PRKACB, PRKACG, PRKAG1, PRKAG2, PRKAR1A, PRKAR1B, PRKAR2A, PRKAR2B, PRKCA, PRKCB, PRKCD, PRKCE, PRKCG, PRKCH, PRKCI, PRKCSH, PRKCZ,
PRKD1, PRKD2, PRKD3, PRKG1, PRKG2, PRKN, PRKRA, PRKRIP1, PRKX, PRLH, PRM1, PRM2, PRM3, PRMT1, PRMT2, PRMT2IP, PRMT3, PRMT5, PRMT6, PRMT7, PRMT8, PRMT9, PRNP, PROB1, PROC,
PROCA1, PROCR, PRODH, PROKR1, PROKR2, PROM1, PROM2, PRORP, PROS1, PROSER1, PROSER2, PROSER3, PROX1, PROX2, PROZ, PRP4K, PRPF18, PRPF19, PRPF3, PRPF31, PRPF38A, PRPF38B, PRPF39, PRPF4, PRPF40A,
PRPF40B, PRPF6, PRPF8, PRPH, PRPS1, PRPS2, PRPSAP1, PRPSAP2, PRR11, PRR12, PRR13, PRR14, PRR15, PRR15L, PRR16, PRR23A, PRR23B, PRR23C, PRR23E, PRR25, PRR29, PRR30, PRR32, PRR33, PRR4,
PRR5L, PRR7, PRRC1, PRRC2A, PRRC2B, PRRC2C, PRRG1, PRRG2, PRRG3, PRRG4, PRRT1, PRRT2, PRRT3, PRRX1, PRRX2, PRSS1, PRSS12, PRSS16, PRSS22, PRSS23, PRSS27, PRSS3, PRSS33, PRSS36, PRSS37,
PRSS38, PRSS42P, PRSS48, PRSS50, PRSS53, PRSS54, PRSS55, PRSS57, PRSS8, PRTFDC1, PRTG, PRTN3, PRUNE1, PRUNE2, PRX, PRXL2B, PRXL2C, PSAP, PSAPL1, PSD2, PSD3, PSD4, PSEN1, PSEN2, PSENEN,
PSIP1, PSKH1, PSKH2, PSMA1, PSMA2, PSMA3, PSMA4, PSMA5, PSMA6, PSMA7, PSMA8, PSMB1, PSMB10, PSMB11, PSMB2, PSMB3, PSMB4, PSMB5, PSMB6, PSMB7, PSMC1, PSMC2, PSMC3, PSMC3IP, PSMC4,
PSMC5, PSMC6, PSMD1, PSMD10, PSMD11, PSMD12, PSMD13, PSMD14, PSMD2, PSMD3, PSMD4, PSMD5, PSMD6, PSMD7, PSMD8, PSMD9, PSME1, PSME2, PSME3, PSME3IP1, PSME4, PSMF1, PSMG1, PSMG2, PSMG3,
PSMG4, PSPC1, PSPH, PSRC1, PSTK, PSTPIP1, PSTPIP2, PTAFR, PTAR1, PTBP1, PTBP2, PTBP3, PTCD2, PTCD3, PTCH1, PTCH2, PTCHD4, PTDSS1, PTDSS2, PTEN, PTER, PTF1A, PTGDR2, PTGDS, PTGER3,
PTGER4, PTGES, PTGES2, PTGES3, PTGES3L-AARSD1, PTGFRN, PTGIR, PTGIS, PTGR1, PTGR2, PTGR3, PTGS1, PTGS2, PTH1R, PTK2, PTK2B, PTK6, PTK7, PTMA, PTMS, PTN, PTOV1, PTP4A1, PTP4A2, PTP4A3,
PTPA, PTPDC1, PTPMT1, PTPN1, PTPN11, PTPN12, PTPN13, PTPN14, PTPN18, PTPN2, PTPN20, PTPN21, PTPN22, PTPN23, PTPN3, PTPN4, PTPN5, PTPN6, PTPN7, PTPN9, PTPRA, PTPRB, PTPRC, PTPRCAP, PTPRD,
PTPRE, PTPRF, PTPRG, PTPRH, PTPRJ, PTPRK, PTPRM, PTPRN2, PTPRQ, PTPRR, PTPRS, PTPRT, PTPRU, PTPRZ1, PTRH1, PTRH2, PTRHD1, PTS, PTTG1, PTTG1IP, PUDP, PUF60, PUM1, PUM2, PUM3,
PURA, PURB, PURG, PUS1, PUS10, PUS3, PUS7, PUS7L, PUSL1, PVR, PVRIG, PWP1, PWP2, PWWP2A, PWWP2B, PWWP3B, PXDC1, PXDN, PXDNL, PXK, PXMP2, PXMP4, PXN, PXT1, PXYLP1,
PYCARD, PYCR1, PYCR3, PYGB, PYGL, PYGM, PYGO1, PYGO2, PYM1, PYROXD1, PYROXD2, PYURF, PZP, Q5VZ43, Q5XPU7, Q6ZP70, Q6ZRL6, Q6ZUH9, Q6ZVU4, Q86VG7, Q8NAS8, Q8NAX6, Q8NGM6, Q9H388, Q9H3B6,
Q9H3C3, Q9HAZ8, Q9NXN1, Q9P184, Q9P1D0, Q9P1L5, Q9UHS9, QARS, QDPR, QKI, QNG1, QPCT, QPCTL, QPRT, QRFP, QRFPR, QRICH1, QRICH2, QRSL1, QSER1, QSOX1, QSOX2, QTGAL, QTMAN, QTRT1,
QTRT2, R3HCC1, R3HCC1L, R3HDM1, R3HDM2, R3HDM4, RAB10, RAB11A, RAB11B, RAB11FIP1, RAB11FIP2, RAB11FIP3, RAB11FIP4, RAB11FIP5, RAB12, RAB13, RAB14, RAB15, RAB17, RAB18, RAB1A, RAB1B, RAB20, RAB21, RAB22A,
RAB23, RAB24, RAB26, RAB27A, RAB28, RAB29, RAB2A, RAB2B, RAB30, RAB31, RAB32, RAB33A, RAB33B, RAB34, RAB35, RAB37, RAB3A, RAB3C, RAB3D, RAB3GAP1, RAB3GAP2, RAB3IL1, RAB3IP, RAB40B, RAB40C,
RAB41, RAB4A, RAB4B, RAB4BP, RAB5A, RAB5B, RAB5C, RAB5IF, RAB6A, RAB6B, RAB7A, RAB8A, RAB8B, RAB9A, RAB9B, RABAC1, RABEP1, RABEP2, RABEPK, RABGAP1, RABGAP1L, RABGGTA, RABGGTB, RABIF, RABL2A,
RABL3, RABL6, RAC1, RAC2, RAC3, RACGAP1, RACK1, RAD1, RAD17, RAD18, RAD21, RAD21L1, RAD23A, RAD23B, RAD50, RAD51, RAD51AP2, RAD51B, RAD51C, RAD51D, RAD52, RAD54L, RAD54L2, RAD9A, RAD9B,
RADIL, RADX, RAE1, RAET1E, RAF1, RAI1, RAI14, RAI2, RALA, RALB, RALBP1, RALGAPA1, RALGAPA2, RALGAPB, RALGDS, RALGPS1, RALGPS2, RALY, RALYL, RAMAC, RAMP1, RAMP2, RAMP3, RAN, RANBP1,
RANBP10, RANBP17, RANBP2, RANBP3, RANBP3L, RANBP6, RANBP9, RANGAP1, RANGRF, RAP1A, RAP1B, RAP1GAP, RAP1GAP2, RAP1GDS1, RAP2A, RAP2B, RAP2C, RAPGEF1, RAPGEF2, RAPGEF3, RAPGEF4, RAPGEF5, RAPGEFL1, RAPH1, RAPSN,
RARA, RARB, RARG, RARRES1, RARRES2, RARS1, RARS2, RASA1, RASA2, RASA3, RASA4, RASA4B, RASAL1, RASAL2, RASD1, RASD2, RASEF, RASGEF1A, RASGEF1B, RASGEF1C, RASGRF1, RASGRF2, RASGRP2, RASGRP3, RASGRP4,
RASIP1, RASL10B, RASL11A, RASL11B, RASL12, RASSF1, RASSF2, RASSF3, RASSF4, RASSF5, RASSF7, RASSF8, RASSF9, RAVER1, RAVER2, RAX2, RB1, RB1CC1, RBAK, RBBP4, RBBP5, RBBP6, RBBP7, RBBP8, RBBP9,
RBCK1, RBFA, RBFOX1, RBFOX2, RBIS, RBKS, RBL1, RBL2, RBM10, RBM11, RBM12, RBM12B, RBM15, RBM15B, RBM17, RBM18, RBM19, RBM20, RBM22, RBM23, RBM24, RBM25, RBM26, RBM27, RBM28,
RBM3, RBM33, RBM34, RBM38, RBM39, RBM41, RBM42, RBM43, RBM44, RBM45, RBM46, RBM47, RBM48, RBM4B, RBM5, RBM6, RBM7, RBM8A, RBMS1, RBMS2, RBMS3, RBMX2, RBMXL1, RBMXL2, RBP1,
RBP4, RBP5, RBP7, RBPJ, RBPJL, RBPMS, RBPMS2, RBSN, RC3H1, RC3H2, RCAN1, RCAN2, RCAN3, RCBTB1, RCBTB2, RCC1, RCC1L, RCC2, RCCD1, RCE1, RCHY1, RCL1, RCN1, RCN2, RCN3,
RCOR1, RCOR2, RCOR3, RCSD1, RDH10, RDH11, RDH13, RDH14, RDH16, RDH5, RDM1, RDX, REC114, REC8, RECK, RECQL, RECQL5, REDIC1, REEP1, REEP2, REEP3, REEP4, REEP5, REEP6, REG1A,
REG1B, REG4, RELA, RELB, RELCH, RELL1, RELN, REM1, REN, RENBP, REP15, REPIN1, REPS1, REPS2, RER1, RERE, RERG, RERGL, RESF1, RESP18, REST, RET, RETNLB, RETREG1, RETREG2,
RETREG3, RETSAT, REV1, REV3L, REX1BD, REXO1, REXO1L11P, REXO2, REXO4, RFC1, RFC2, RFC3, RFC4, RFC5, RFESD, RFFL, RFK, RFLNB, RFNG, RFPL3S, RFPL4A, RFT1, RFTN1, RFTN2, RFWD3,
RFX1, RFX2, RFX4, RFX5, RFX7, RFXANK, RFXAP, RGCC, RGL1, RGL3, RGL4, RGMA, RGMB, RGN, RGP1, RGPD1, RGPD3, RGPD4, RGPD6, RGPD8, RGS1, RGS10, RGS11, RGS12, RGS14,
RGS16, RGS17, RGS19, RGS2, RGS22, RGS3, RGS4, RGS5, RGS6, RGS7, RGS7BP, RGS9BP, RHAG, RHBDD1, RHBDD2, RHBDD3, RHBDF1, RHBDF2, RHBDL1, RHBDL3, RHEB, RHEBL1, RHEX, RHNO1, RHOA,
RHOB, RHOBTB1, RHOBTB2, RHOBTB3, RHOC, RHOD, RHOF, RHOG, RHOH, RHOJ, RHOQ, RHOT1, RHOT2, RHOU, RHOXF2, RHPN1, RHPN2, RIBC1, RIBC2, RIC1, RIC3, RIC8A, RIC8B, RICTOR, RIDA,
RIF1, RIGI, RIIAD1, RILP, RILPL1, RILPL2, RIMBP2, RIMKLA, RIMKLB, RIMOC1, RIMS2, RIMS4, RIN1, RIN2, RIN3, RINL, RINT1, RIOK1, RIOK2, RIOK3, RIOX2, RIPK1, RIPK2, RIPK3, RIPK4,
RIPOR1, RIPOR2, RIPOR3, RIPPLY1, RIPPLY2, RIPPLY3, RIT1, RITA1, RLF, RLIG1, RLIM, RMC1, RMDN1, RMDN2, RMDN3, RMI1, RMI2, RMND1, RMND5A, RMND5B, RMP64, RNASE1, RNASE10, RNASE11, RNASE3,
RNASE6, RNASE7, RNASE9, RNASEH1, RNASEH2A, RNASEH2B, RNASEH2C, RNASEK, RNASEK-C17orf49, RNASEL, RND2, RND3, RNF10, RNF103, RNF11, RNF111, RNF112, RNF113A, RNF113B, RNF114, RNF115, RNF121, RNF122, RNF123, RNF125,
RNF126, RNF128, RNF13, RNF130, RNF133, RNF135, RNF138, RNF139, RNF14, RNF141, RNF144A, RNF144B, RNF145, RNF146, RNF148, RNF149, RNF150, RNF151, RNF152, RNF157, RNF166, RNF167, RNF168, RNF169, RNF17,
RNF170, RNF175, RNF180, RNF181, RNF185, RNF186, RNF187, RNF19A, RNF19B, RNF2, RNF20, RNF207, RNF208, RNF212, RNF213, RNF214, RNF215, RNF216, RNF217, RNF220, RNF222, RNF24, RNF25, RNF26, RNF31,
RNF32, RNF32-DT, RNF34, RNF38, RNF4, RNF40, RNF41, RNF43, RNF44, RNF5, RNF6, RNF7, RNF8, RNFT1, RNGTT, RNH1, RNLS, RNMT, RNPC3, RNPEP, RNPEPL1, RNPS1, RO60, ROBO1, ROBO2,
ROBO3, ROBO4, ROCK1, ROCK2, ROGDI, ROM1, ROMO1, ROPN1, ROPN1B, ROPN1L, ROR1, ROR2, RORA, RORB, RORC, ROS1, RP1-241P17, RP2, RP9, RPA1, RPA2, RPA3, RPAIN, RPAP1, RPAP2,
RPAP3, RPE, RPF1, RPF2, RPGR, RPGRIP1, RPGRIP1L, RPH3AL, RPIA, RPL10, RPL10A, RPL10L, RPL11, RPL12, RPL13, RPL13A, RPL14, RPL15, RPL17-C18orf32, RPL18, RPL18A, RPL19, RPL21, RPL22, RPL22L1,
RPL23, RPL23A, RPL24, RPL26, RPL26L1, RPL27, RPL27A, RPL28, RPL29, RPL3, RPL30, RPL31, RPL32, RPL34, RPL35, RPL35A, RPL36, RPL36A, RPL36AL, RPL37, RPL37A, RPL38, RPL39, RPL39L, RPL3L,
RPL4, RPL41, RPL5, RPL6, RPL7, RPL7A, RPL7L1, RPL8, RPL9, RPLP0, RPLP1, RPLP2, RPN1, RPN2, RPP14, RPP21, RPP25, RPP25L, RPP30, RPP38, RPP38-DT, RPP40, RPRD1A, RPRD1B, RPRD2,
RPS10, RPS11, RPS12, RPS13, RPS14, RPS15, RPS15A, RPS16, RPS17, RPS19, RPS19BP1, RPS2, RPS20, RPS21, RPS23, RPS24, RPS25, RPS26, RPS27A, RPS27L, RPS28, RPS29, RPS3, RPS3A, RPS4X,
RPS4Y1, RPS4Y2, RPS5, RPS6, RPS6KA1, RPS6KA2, RPS6KA3, RPS6KA4, RPS6KA5, RPS6KA6, RPS6KB1, RPS6KB2, RPS6KC1, RPS6KL1, RPS7, RPS8, RPS9, RPSA, RPSA2, RPTOR, RPUSD1, RPUSD2, RPUSD3, RPUSD4, RRAD,
RRAGA, RRAGB, RRAGC, RRAGD, RRAS, RRAS2, RRBP1, RREB1, RRM1, RRM2B, RRN3, RRP1, RRP12, RRP15, RRP1B, RRP36, RRP7A, RRP8, RRP9, RRS1, RSAD1, RSAD2, RSBN1, RSBN1L, RSF1,
RSKR, RSL1D1, RSL24D1, RSPH10B2, RSPH14, RSPH3, RSPH4A, RSPH9, RSPO1, RSPO2, RSPO3, RSPRY1, RSRC1, RSRC2, RSRP1, RSU1, RTBDN, RTCA, RTCB, RTF1, RTF2, RTKN, RTL10, RTL3, RTL4,
RTL5, RTL6, RTL8A, RTL8B, RTL8C, RTL9, RTN2, RTN3, RTN4, RTN4IP1, RTN4R, RTN4RL2, RTP2, RTP3, RTP4, RTP5, RTRAF, RTTN, RUBCN, RUBCNL, RUFY1, RUFY2, RUFY3, RUFY4, RUMY1,
RUMY2, RUMY4, RUNDC1, RUNDC3A, RUNDC3B, RUNX1, RUNX1T1, RUSC1, RUSC2, RUSF1, RUVBL1, RUVBL2, RWDD1, RWDD2A, RWDD2B, RWDD3, RWDD4, RXFP3, RXRA, RXRB, RXRG, RXYLT1, RYBP, RYK, RYR1,
RYR2, RYR3, S100A1, S100A10, S100A11, S100A12, S100A13, S100A14, S100A16, S100A2, S100A4, S100A6, S100A7, S100A7A, S100A7P3, S100A8, S100A9, S100B, S100P, S100PBP, S100Z, S1PR1, S1PR3, S1PR4, S1PR5,
SAA4, SAAL1, SAC3D1, SACK1A, SACK1B, SACK1C, SACK1F, SACK1G, SACK1H, SACM1L, SACS, SAE1, SAFB, SAFB2, SAGE1, SALL1, SALL2, SALL4, SAMD1, SAMD10, SAMD11, SAMD12, SAMD13, SAMD14, SAMD15,
SAMD3, SAMD4A, SAMD4B, SAMD7, SAMD8, SAMD9, SAMD9L, SAMHD1, SAMM50, SAMSN1, SAMTOR, SANBR, SAP130, SAP18, SAP30, SAP30BP, SAP30L, SAR1A, SAR1B, SARAF, SARDH, SARNP, SARS1, SARS2, SART1,
SART3, SASH1, SASH3, SAT1, SAT2, SATB1, SAV1, SAXO1, SAXO2, SAXO5, SAXO6, SAYSD1, SBDS, SBF1, SBF2, SBK2, SBK3, SBNO1, SBNO2, SBSPON, SC5D, SCAF1, SCAF11, SCAF4, SCAF8,
SCAI, SCAMP2, SCAMP3, SCAMP4, SCAMP5, SCAND1, SCAND3, SCAP, SCAPER, SCARA3, SCARA5, SCARB1, SCARB2, SCARF1, SCCPDH, SCD, SCD5, SCEL, SCFD1, SCFD2, SCG2, SCG5, SCGB1D2, SCGB1D4, SCGB2A1,
SCGB2A2, SCGB2B2, SCIMP, SCIN, SCLT1, SCLY, SCMH1, SCML1, SCN11A, SCN1A, SCN1B, SCN2B, SCN3A, SCN4A, SCN4B, SCN5A, SCN7A, SCN9A, SCNM1, SCNN1A, SCNN1B, SCNN1D, SCO1, SCO2, SCOC,
SCP2, SCP2D1, SCP2D1-AS1, SCPEP1, SCRG1, SCRIB, SCRN1, SCRN2, SCRN3, SCUBE2, SCUBE3, SCX, SCYL1, SCYL2, SCYL3, SDAD1, SDC2, SDC3, SDC4, SDCBP, SDCCAG8, SDE2, SDF2, SDF2L1, SDF4,
SDHA, SDHAF1, SDHAF2, SDHAF3, SDHAF4, SDHB, SDHC, SDHD, SDK1, SDK2, SDR39U1, SDS, SDSL, SEBOX, SEC11A, SEC11C, SEC13, SEC14L1, SEC14L5, SEC16A, SEC16B, SEC22A, SEC22C, SEC23A, SEC23B,
SEC23IP, SEC24A, SEC24B, SEC24C, SEC24D, SEC31A, SEC31B, SEC61A1, SEC61A2, SEC61B, SEC61G, SEC62, SEC63, SECISBP2, SECISBP2L, SECTM1, SEH1L, SEL1L, SEL1L3, SELENBP1, SELENOF, SELENOH, SELENOI, SELENOK, SELENOM,
SELENON, SELENOO, SELENOS, SELENOT, SELENOW, SELL, SELP, SELPLG, SEM1, SEMA3A, SEMA3C, SEMA3D, SEMA3F, SEMA3G, SEMA4A, SEMA4B, SEMA4C, SEMA4D, SEMA4F, SEMA4G, SEMA5A, SEMA5B, SEMA6A, SEMA6B, SEMA6C,
SEMA6D, SEMA7A, SENP1, SENP2, SENP3, SENP5, SENP6, SENP7, SENP8, SEPHS1, SEPHS2, SEPSECS, SEPTIN10, SEPTIN11, SEPTIN12, SEPTIN14, SEPTIN2, SEPTIN4, SEPTIN5, SEPTIN6, SEPTIN7, SEPTIN8, SEPTIN9, SERAC1, SERBP1,
SERF1B, SERGEF, SERHL2, SERINC1, SERINC2, SERINC3, SERINC4, SERINC5, SERP1, SERP2, SERPINA1, SERPINA3, SERPINA5, SERPINA6, SERPINA7, SERPINB1, SERPINB10, SERPINB12, SERPINB3, SERPINB4, SERPINB5, SERPINB6, SERPINB7, SERPINB8, SERPINB9,
SERPINC1, SERPIND1, SERPINE1, SERPINE2, SERPINF1, SERPING1, SERPINH1, SERPINI1, SERTAD1, SERTAD2, SERTAD3, SERTAD4, SESN1, SESN2, SESN3, SESTD1, SET, SETBP1, SETD1A, SETD1B, SETD2, SETD3, SETD4, SETD5, SETD6,
SETD7, SETD9, SETDB1, SETDB2, SETMAR, SETX, SEZ6L2, SF1, SF3A1, SF3A2, SF3A3, SF3B1, SF3B2, SF3B3, SF3B4, SF3B5, SF3B6, SFI1, SFMBT1, SFMBT2, SFN, SFPQ, SFR1, SFRP1, SFRP4,
SFRP5, SFSWAP, SFT2D1, SFT2D2, SFTPA1, SFTPA2, SFTPB, SFTPC, SFTPD, SFXN1, SFXN2, SFXN3, SFXN4, SFXN5, SGCA, SGCB, SGCD, SGCE, SGCG, SGCZ, SGF29, SGIP1, SGK1, SGMS1, SGMS2,
SGO1, SGPL1, SGPP1, SGPP2, SGSH, SGSM1, SGSM2, SGSM3, SGTA, SGTB, SH2B1, SH2B3, SH2D1B, SH2D3A, SH2D3C, SH2D4A, SH2D5, SH3BGR, SH3BGRL, SH3BGRL2, SH3BGRL3, SH3BP2, SH3BP4, SH3BP5, SH3BP5L,
SH3D19, SH3GL1, SH3GL2, SH3GLB1, SH3GLB2, SH3KBP1, SH3PXD2A, SH3PXD2B, SH3RF1, SH3RF2, SH3RF3, SH3TC1, SH3TC2, SH3YL1, SHANK3, SHARPIN, SHB, SHC1, SHC2, SHC3, SHC4, SHCBP1, SHCBP1L, SHD, SHE,
SHF, SHFL, SHH, SHISA3, SHISA4, SHISA5, SHISA6, SHISA8, SHISA9, SHISAL1, SHKBP1, SHLD1, SHLD2, SHMT1, SHMT2, SHOC1, SHOC2, SHPK, SHPRH, SHQ1, SHROOM1, SHROOM2, SHROOM3, SHROOM4, SHTN1,
SIAE, SIAH1, SIAH2, SIAH3, SIDT2, SIGIRR, SIGLEC1, SIGLEC10, SIGLEC5, SIGLEC6, SIGLEC7, SIGLEC8, SIGLECL1, SIGMAR1, SIK1, SIK2, SIK3, SIKE1, SIL1, SIM1, SIM2, SIMC1, SIN3A, SIN3B, SINHCAF,
SIPA1, SIPA1L1, SIPA1L2, SIPA1L3, SIRAL1, SIRAL2, SIRPA, SIRPB1, SIRPB2, SIRT1, SIRT2, SIRT3, SIRT4, SIRT5, SIRT6, SIRT7, SIT1, SIVA1, SIX2, SIX4, SIX5, SIX6, SKA1, SKA2, SKA3,
SKAP1, SKAP2, SKI, SKIC3, SKIC8, SKIDA1, SKIL, SKOR1, SKOR2, SKP1, SKP2, SLA, SLAIN1, SLAIN2, SLAMF6, SLAMF7, SLAMF8, SLBP, SLC10A1, SLC10A3, SLC10A4, SLC10A6, SLC10A7, SLC11A2, SLC12A1,
SLC12A2, SLC12A4, SLC12A6, SLC12A7, SLC12A9, SLC13A1, SLC13A3, SLC13A4, SLC14A1, SLC14A2, SLC15A1, SLC15A3, SLC15A4, SLC15A5, SLC16A1, SLC16A10, SLC16A12, SLC16A14, SLC16A2, SLC16A3, SLC16A4, SLC16A5, SLC16A6, SLC16A7, SLC16A9,
SLC17A4, SLC17A5, SLC17A6, SLC17A7, SLC18A2, SLC18A3, SLC18B1, SLC19A1, SLC19A2, SLC19A3, SLC19A4P, SLC1A1, SLC1A3, SLC1A4, SLC1A5, SLC1A6, SLC1A7, SLC20A1, SLC20A2, SLC22A1, SLC22A11, SLC22A13, SLC22A15, SLC22A16, SLC22A17,
SLC22A2, SLC22A23, SLC22A24, SLC22A25, SLC22A3, SLC22A5, SLC22A7, SLC23A2, SLC23A3, SLC24A1, SLC24A2, SLC24A3, SLC25A1, SLC25A10, SLC25A11, SLC25A12, SLC25A13, SLC25A14, SLC25A15, SLC25A16, SLC25A17, SLC25A19, SLC25A2, SLC25A20, SLC25A22,
SLC25A23, SLC25A24, SLC25A25, SLC25A26, SLC25A27, SLC25A28, SLC25A29, SLC25A3, SLC25A30, SLC25A31, SLC25A32, SLC25A33, SLC25A34, SLC25A35, SLC25A36, SLC25A37, SLC25A38, SLC25A39, SLC25A4, SLC25A40, SLC25A41, SLC25A42, SLC25A43, SLC25A44, SLC25A45,
SLC25A46, SLC25A5, SLC25A51, SLC25A53, SLC25A6, SLC26A11, SLC26A2, SLC26A3, SLC26A4, SLC26A6, SLC26A8, SLC26A9, SLC27A1, SLC27A3, SLC27A4, SLC27A5, SLC27A6, SLC28A1, SLC28A2, SLC28A3, SLC29A1, SLC29A2, SLC29A3, SLC2A1, SLC2A10,
SLC2A12, SLC2A13, SLC2A2, SLC2A3, SLC2A4, SLC2A4RG, SLC2A5, SLC2A6, SLC2A7, SLC2A8, SLC2A9, SLC30A1, SLC30A2, SLC30A3, SLC30A4, SLC30A5, SLC30A6, SLC30A7, SLC30A9, SLC31A1, SLC31A2, SLC33A1, SLC33A2, SLC34A1, SLC35A1,
SLC35A2, SLC35A3, SLC35A4, SLC35A5, SLC35B1, SLC35B2, SLC35B3, SLC35B4, SLC35C1, SLC35D1, SLC35D2, SLC35D3, SLC35D4, SLC35E1, SLC35E2A, SLC35E2B, SLC35E3, SLC35F1, SLC35F2, SLC35F3, SLC35F4, SLC35F5, SLC35F6, SLC35G1, SLC35G2,
SLC35H1, SLC36A1, SLC36A3, SLC36A4, SLC37A1, SLC37A2, SLC37A3, SLC38A1, SLC38A10, SLC38A11, SLC38A12, SLC38A2, SLC38A4, SLC38A5, SLC38A6, SLC38A7, SLC38A9, SLC39A1, SLC39A10, SLC39A11, SLC39A13, SLC39A14, SLC39A2, SLC39A3, SLC39A5,
SLC39A6, SLC39A8, SLC39A9, SLC3A2, SLC40A1, SLC41A1, SLC41A2, SLC41A3, SLC43A1, SLC43A2, SLC43A3, SLC44A1, SLC44A2, SLC44A3, SLC44A5, SLC45A3, SLC45A4, SLC46A1, SLC46A2, SLC46A3, SLC47A1, SLC47A2, SLC48A1, SLC49A3, SLC49A4,
SLC4A10, SLC4A11, SLC4A1AP, SLC4A2, SLC4A3, SLC4A4, SLC4A5, SLC4A7, SLC4A8, SLC4A9, SLC50A1, SLC51A, SLC51B, SLC52A1, SLC52A2, SLC52A3, SLC5A1, SLC5A12, SLC5A3, SLC5A5, SLC5A6, SLC5A9, SLC60A2, SLC61A1, SLC66A1,
SLC66A1LP, SLC66A2, SLC66A3, SLC67A1, SLC67A2, SLC68A1, SLC6A1, SLC6A11, SLC6A12, SLC6A13, SLC6A15, SLC6A17, SLC6A20, SLC6A3, SLC6A5, SLC6A6, SLC6A7, SLC6A8, SLC6A9, SLC71A1, SLC71A2, SLC71A3P, SLC75A1, SLC7A1, SLC7A10,
SLC7A14, SLC7A2, SLC7A4, SLC7A5, SLC7A6, SLC7A6OS, SLC7A7, SLC7A8, SLC8A1, SLC8A2, SLC8A3, SLC8B1, SLC9A1, SLC9A2, SLC9A3, SLC9A5, SLC9A6, SLC9A7, SLC9A8, SLC9A9, SLC9B1, SLC9B2, SLC9C2, SLC9D1, SLCO2A1,
SLCO2B1, SLCO3A1, SLCO4A1, SLCO4C1, SLCO5A1, SLCO6A1, SLF1, SLF2, SLFN11, SLFN12, SLFN12L, SLFN13, SLFN14, SLFN5, SLIRP, SLIT1, SLIT2, SLIT3, SLITRK1, SLITRK2, SLITRK3, SLITRK4, SLITRK5, SLITRK6, SLK,
SLMAP, SLN, SLPI, SLTM, SLU7, SLURP1, SLX1B, SLX4, SLX4IP, SLX9, SMAD1, SMAD2, SMAD3, SMAD4, SMAD5, SMAD6, SMAD7, SMAD9, SMAGP, SMAP1, SMAP2, SMARCA1, SMARCA2, SMARCA4, SMARCA5,
SMARCAD1, SMARCAL1, SMARCB1, SMARCC1, SMARCC2, SMARCD1, SMARCD2, SMARCD3, SMARCE1, SMC1A, SMC2, SMC3, SMC4, SMC5, SMC6, SMCO1, SMCO2, SMCO3, SMCO4, SMCR8, SMDT1, SMG1, SMG5, SMG6, SMG7,
SMG8, SMG9, SMIM10, SMIM11, SMIM14, SMIM15, SMIM19, SMIM20, SMIM21, SMIM23, SMIM29, SMIM5, SMIM7, SMIM8, SMN2, SMNDC1, SMO, SMOC1, SMOC2, SMOX, SMPD1, SMPD2, SMPD3, SMPD4, SMPDL3A,
SMPX, SMR3B, SMS, SMTN, SMTNL1, SMTNL2, SMU1, SMUG1, SMURF1, SMURF2, SMYD1, SMYD2, SMYD3, SMYD4, SMYD5, SNAI1, SNAI2, SNAI3, SNAP23, SNAP29, SNAP47, SNAP91, SNAPC1, SNAPC2, SNAPC3,
SNAPC4, SNAPC5, SNAPIN, SNCA, SNCAIP, SNCG, SND1, SNED1, SNF8, SNIP1, SNN, SNRK, SNRNP200, SNRNP25, SNRNP27, SNRNP35, SNRNP40, SNRNP48, SNRNP70, SNRPA, SNRPA1, SNRPB2, SNRPC, SNRPD1, SNRPD2,
SNRPD3, SNRPE, SNRPF, SNRPG, SNTA1, SNTB1, SNTB2, SNU13, SNUPN, SNURF, SNW1, SNX1, SNX10, SNX11, SNX12, SNX13, SNX14, SNX15, SNX16, SNX17, SNX18, SNX19, SNX2, SNX21, SNX22,
SNX24, SNX25, SNX27, SNX29, SNX3, SNX30, SNX31, SNX32, SNX33, SNX4, SNX5, SNX6, SNX7, SNX8, SNX9, SOAT1, SOAT2, SOBP, SOCS1, SOCS2, SOCS3, SOCS4, SOCS5, SOCS6, SOCS7,
SOD1, SOD2, SOD3, SON, SORBS1, SORBS2, SORBS3, SORCS1, SORCS2, SORCS3, SORD, SORL1, SORT1, SOS1, SOS2, SOST, SOSTDC1, SOWAHA, SOWAHB, SOWAHC, SOX10, SOX11, SOX12, SOX13, SOX15,
SOX17, SOX18, SOX2, SOX30, SOX4, SOX5, SOX6, SOX7, SOX8, SOX9, SP1, SP100, SP110, SP140, SP140L, SP2, SP3, SP4, SP6, SP7, SP8, SPA17, SPACA1, SPACA5, SPACA9,
SPAG16, SPAG17, SPAG4, SPAG5, SPAG6, SPAG7, SPAG8, SPAG9, SPANXB1, SPANXC, SPANXD, SPANXN4, SPARC, SPARCL1, SPART, SPAST, SPATA17, SPATA2, SPATA20, SPATA21, SPATA24, SPATA2L, SPATA31D1, SPATA31E1, SPATA31F1

Set: Cardiac_muscle
